Organism: Homo sapiens
Source: miEAA, NPInter mature

microRNAs (5):
- hsa-miR-652-3p
- hsa-miR-10a-3p
- hsa-miR-339-5p
- hsa-miR-218-1-3p
- hsa-miR-10b-3p

microRNA set: RP11-793H13.11
